Organism: Homo sapiens
Source: Harmonizome dataset TargetScan Predicted Nonconserved microRNA Targets
Set type: microRNA
Association: target gene-microRNA associations predicted using nonconserved miRNA seed sequences
Measurement: association by computational motif search

Genes (42):
GABRA4, USP29, TRMT10B, LSM14B, KLHL8, ZNF544, YY1AP1, AGGF1, IER3, WDCP, KRT77, PTAFR, DUSP6, UCN2, COG3, HGH1, MED9, XG, ZXDB, NUP214, C15orf62, THBS1, LINC01465, SPATA18, NTRK2,
ZNF286A, CYBC1, IGSF1, YPEL2, UBIAD1, SLC25A13, OAS2, SNX22, GALNT15, OSBP, FLT1, PXDN, KCNC2, OLFM4, KIDINS220, STAM, IGSF3

Gene list: hsa-miR-4787-3p
Link: http://www.targetscan.org/cgi-bin/targetscan/vert_70/targetscan.cgi?mirg=hsa-miR-4787-3p
